microRNA set: MyD88:MAL(TIRAP) cascade initiated on plasma membrane
Species: Homo sapiens
Database: miEAA, miRPathDB Reactome mature

microRNAs (39):
- hsa-miR-6853-5p
- hsa-miR-6510-5p
- hsa-miR-664b-3p
- hsa-miR-15a-5p
- hsa-miR-21-5p
- hsa-miR-146b-5p
- hsa-miR-101-5p
- hsa-miR-3152-3p
- hsa-miR-624-5p
- hsa-miR-106a-5p
- hsa-miR-125a-5p
- hsa-miR-5696
- hsa-miR-2114-5p
- hsa-miR-892b
- hsa-miR-2054
- hsa-miR-3134
- hsa-miR-6872-3p
- hsa-miR-34b-3p
- hsa-miR-1178-3p
- hsa-miR-145-5p
- hsa-miR-4509
- hsa-miR-584-5p
- hsa-miR-493-3p
- hsa-miR-9-3p
- hsa-miR-146a-5p
- hsa-miR-185-5p
- hsa-miR-579-3p
- hsa-miR-4744
- hsa-miR-143-3p
- hsa-miR-6760-5p
- hsa-miR-34a-5p
- hsa-miR-423-3p
- hsa-miR-214-3p
- hsa-miR-302b-5p
- hsa-miR-6716-5p
- hsa-miR-302d-5p
- hsa-miR-451a
- hsa-miR-668-3p
- hsa-miR-195-5p
